Kinase: STK24 (serine/threonine kinase 24)
Species: Homo sapiens
Database: KEA3, PhosphoNetworks.rawKSI library
Content: substrates found on protein microarrays (PhosphoNetworks)

Substrates (107):
ACAP2, ACTL6B, AIRE, ALG13, ANKS1A, APOH, ARHGAP20, ARID3B, ASAP3, BATF, C1orf94, CDK2AP1, CHGB, CIAO1, CMSS1, CRIP1, CRIP2, CSDE1, CSRP1, CSRP2, CSRP3, CTTN, CXXC4, DDX39A, DGCR8,
EIF4H, EZH1, FAAP24, FAM110D, GCNA, GPBP1L1, HIRIP3, HLCS, HNRNPH3, HPCA, IKZF2, JAK2, KAT5, KHNYN, KLHL21, KLHL25, LAS1L, LIG1, LRRFIP1, LUZP1, LZTFL1, MDFI, MDM4, MED30, MEOX1,
MLX, MYF6, NDUFA11, NEK6, NFATC4, NKX2-1, NOC2L, NR2C1, NUCLEOLIN, OTX2, PCK2, PHACTR3, PHAX, PLK1, PPIH, PQBP1, RBBP5, RBM17, RBM7, RNF114, RNF24, RNH1, RXRG, SENP1, SFMBT1,
SLC23A3, SMARCE1, SNRPE, SNUPN, SSX2, STAT2, STAT6, TBC1D10B, TCEA1, TCEAL6, TDRD1, TFAM, TFPT, TIA1, TIMM23, TREX1, TSN, TXN, UBE2V1, UBXN1, UQCRC2, VCF1, ZBED1, ZBTB18, ZHX1,
ZNF205, ZNF221, ZNF223, ZNF396, ZNF428, ZNF808, ZSCAN21
